Organism: Homo sapiens
Source: TFLink, small-scale evidence

Targets (1):
- ITGB1 (integrin subunit beta 1): inferred by curator [TRRUST]; PMID 21501586, 29087512

Transcription factor: HOXD1 (homeobox D1)
